Ramond-Elliott neurodevelopmental syndrome
Homo sapiens, Alliance of Genome Resources disease annotations

An autosomal dominant intellectual developmental disorder characterized by global developmental delay, hypotonia, delayed walking or inability to walk, impaired intellectual development that is usually severe, and poor or absent speech that has material basis in heterozygous mutation in the TRA2B gene on chromosome 3q27.

Identifier: DOID:0070715
Parent terms: is a autosomal dominant intellectual developmental disorder
Evidence codes: IAGP association of genotype and phenotype

Associated genes (1):
- TRA2B (transformer 2 beta homolog): implicated, IAGP
